Organism: Canis lupus familiaris
Source: Gene Ontology annotations
Aspect: molecular function
Evidence codes: IEA electronic annotation

Genes annotated directly: enables, IEA (4):
- TRAF4 (TNF receptor associated factor 4)
- ADRA2A (adrenoceptor alpha 2A)
- TRAF5 (TNF receptor associated factor 5)
- TRAF2 (TNF receptor associated factor 2)

GO term: thioesterase binding
Binding to a thioesterase.
Identifier: GO:0031996
Synonyms: thiolesterase binding
Parent terms: is a enzyme binding
